# DNA N6-methyladenine demethylase activity

Organism: Macaca mulatta
Source: Gene Ontology annotations
Aspect: molecular function
Evidence codes: IEA electronic annotation

Catalysis of the reaction: 2-oxoglutarate + an N6-methyl-2'-deoxyadenosine in DNA + O2 = a 2'-deoxyadenosine in DNA + CO2 + formaldehyde + succinate.

Genes annotated directly (1):
- ALKBH1 (alkB homolog 1, histone H2A dioxygenase): enables, IEA

Identifier: GO:0141131
Synonyms: DNA N(6)-methyladenine demethylase activity
Parent terms: is a 2-oxoglutarate-dependent dioxygenase activity; is a DNA demethylase activity
